GO term: ISG15 activating enzyme activity
Species: Macaca mulatta
Database: Gene Ontology annotations
Description: Catalysis of the activation of the small ubiquitin-related modifier ISG15, through the formation of an ATP-dependent high-energy thiolester bond.
Identifier: GO:0019782
Parent terms: is a ubiquitin-like modifier activating enzyme activity
Aspect: molecular function
Evidence codes: IBA biological aspect of ancestor; IEA electronic annotation

Genes annotated directly (1):
- UBA7 (ubiquitin like modifier activating enzyme 7): enables, IBA; IEA
